Organism: Macaca mulatta
Source: Gene Ontology annotations
Aspect: molecular function
Evidence codes: IBA biological aspect of ancestor; IEA electronic annotation

Genes annotated directly (4):
- ADAMTSL2 (ADAMTS like 2): enables, IEA
- LTBP1 (latent transforming growth factor beta binding protein 1): enables, IBA; IEA
- LTBP2 (latent transforming growth factor beta binding protein 2): enables, IBA
- MFAP5: enables, IEA

GO term: microfibril binding
Binding to a microfibril, any small fibril occurring in biological material.
Identifier: GO:0050436
Parent terms: is a extracellular matrix binding
